regulation of opsonization
Homo sapiens, Harmonizome dataset GO Biological Process Annotations 2023

Any process that modulates the frequency, rate or extent of opsonization. (Gene Ontology, GO_1903027)

Link: http://amigo.geneontology.org/amigo/term/GO_1903027
Set type: biological process
Association: gene-biological process associations from curated gene annotations
Measurement: association by literature curation

Genes (11):
FCN3, C4BPA, C4BPB, MBL2, FCN1, CFP, MYO18A, FCN2, COLEC10, PLA2G5, COLEC11
